Organism: Homo sapiens
Source: Harmonizome dataset COMPARTMENTS Text-mining Protein Localization Evidence Scores
Set type: cellular component
Association: protein-cellular component associations from automated text-mining of biomedical literature
Measurement: association by text-mining

Genes (150):
FN1, NID1, TNC, COL4A1, MMP2, SEBOX, TGFB1, CD44, MMP9, COL4A3, COL4A5, COL4A4, COL4A2, TIMP1, NID2, TIMP2, LSAMP, LAMB2, ZNF627, CD34, H2BC15, CCN2, F8, ITGA5, UBL7,
ITGB1, VWF, PLG, ALB, ITGA6, SDC2, DCN, ITGA2, COL4A6, UBIAD1, KRT15, ACE, PLAT, VSX1, B3GALT6, VCAN, FGF2, MMP1, B3GAT1, LAMC1, PCNA, ITGA4, CCN3, FANCB, CD68,
COL14A1, SERPINH1, PLAU, THY1, FGF1, HBA1, TINAGL1, HBA2, EFNA3, IGBP1, FBXL20, SLC2A1, MMP3, LAMA2, VEGFA, IVL, EDA, SMAD2, LAMC2, KDR, VCL, FGF7, EMCN, BMP7, CLDN1,
CLDN7, B3GLCT, MYOF, IL6, MPV17, THBS1, TJP1, TIMP3, RENBP, KLK14, LAMA3, VCAM1, ITGB3, ICAM1, AKR1B1, KRT17, IGF1, LAMA5, ITGA7, GDF10, MYOC, FGF9, CDH2, ITGA1, PDGFA,
TNF, KERA, HBEGF, MFAP2, SPP1, GOT1, BGN, TGFB2, MCRIP2, IL1B, HOXB2, MMP28, KRT14, HCCAT5, SERPINE1, COL12A1, ALPG, ALPL, ALPP, MMP7, ETV5, CCL11, RBP2, CD79A, NCAM1,
CTSD, EMX2, CDH1, GIPR, TYMP, EFS, FLG, CYP19A1, DSG3, PLA2R1, KRT8, RARA, PGM5, CDKN1B, LGALS3, CTBS, MIB1, SPARC, GOT2, SEMA5A, GGT2P, CSN1S1, HSPG2, KRT4, ACTG1

Set: collagen type iv trimer
A collagen heterotrimer containing type IV alpha chains; [alpha1(IV)]2alpha2(IV) trimers are commonly observed, although more type IV alpha chains exist and may be present in type IV trimers; type IV collagen triple helices associate to form 3 dimensional nets within basement membranes. (Gene Ontology, GO_0005587)
